PP2D1 (Homo sapiens): relations recorded in curated interaction databases

PP2D1 interacts with APP (BioGRID) [PMID 21244100, 21832049].